H3K9ac_Colonic Mucosa (part 1 of 2)
Homo sapiens, Harmonizome dataset Roadmap Epigenomics Histone Modification Site Profiles

Set type: histone modification site profile
Association: gene-histone modification site profile associations by modification of histone near gene in cell or tissue
Measurement: histone DNA-binding by ChIP-seq

Genes (4803):
A1CF, A2M, A4GALT, AADAT, AAGAB, AAMDC, AAR2, AARS1, AASDH, AASDHPPT, AASS, AATF, ABCA1, ABCA11P, ABCA5, ABCB4, ABCB7, ABCC13, ABCC3, ABCD2, ABCD4, ABCF3, ABCG2, ABHD12, ABHD18,
ABHD3, ABHD5, ABHD6, ABI3BP, ABL1, ABL2, ABLIM2, ABRAXAS2, ABT1, ABTB2, ACACA, ACAD10, ACADSB, ACBD6, ACCS, ACER3, ACIN1, ACO2, ACOT1, ACOT4, ACOT7, ACOT9, ACOX1, ACOX2, ACP1,
ACSL1, ACSL4, ACSM3, ACTL6A, ACTN3, ACTR10, ACTR3C, ACTR5, ACVR1, ACVR1C, ACVR2A, ACYP2, ADAM17, ADAM22, ADAM32, ADAM9, ADAMTS14, ADAMTS17, ADAMTS19, ADAMTS3, ADAMTS4, ADAMTS6, ADAMTS7, ADAMTS8, ADAMTS9,
ADARB1, ADAT2, ADCK1, ADCY4, ADGB, ADGRB3, ADGRF3, ADGRG6, ADGRG7, ADGRL1, ADIPOR2, ADNP, ADNP2, ADPRH, AEBP1, AEBP2, AFAP1, AFDN, AFDN-DT, AFG1L, AFG2A, AFG3L1P, AFMID, AFTPH, AGA,
AGAP11, AGBL2, AGBL3, AGBL4, AGFG2, AGK, AGL, AGMAT, AGO3, AGPAT5, AGPS, AGTPBP1, AGTRAP, AHCTF1, AHCY, AHI1, AHI1-DT, AHSA1, AIDA, AIFM3, AK8, AK9, AKAP10, AKAP17A, AKAP7,
AKAP8L, AKAP9, AKR1B1, AKR1E2, AKR7A2, AKR7A3, ALDH18A1, ALDH1L2, ALDH3A2, ALDH9A1, ALDOA, ALG10, ALG10B, ALG3, ALG5, ALG6, ALKBH1, ALS2, AMACR, AMDHD1, AMER1, AMN1, AMOT, AMOTL1, AMZ2P1,
ANAPC1, ANAPC10, ANAPC13, ANAPC4, ANAPC7, ANGPT1, ANK3, ANKEF1, ANKH, ANKIB1, ANKMY2, ANKRA2, ANKRD13A, ANKRD13C, ANKRD13C-DT, ANKRD16, ANKRD17, ANKRD24, ANKRD26, ANKRD28, ANKRD29, ANKRD31, ANKRD33B, ANKRD36, ANKRD36B,
ANKRD39, ANKRD40, ANKRD42, ANKRD49, ANKS1A, ANO10, ANO5, ANO6, ANO7, ANTXR2, ANXA3, AOPEP, AOX1, AP1G1, AP1M1, AP1M2, AP1S2, AP1S3, AP2B1, AP3B1, AP3S1, AP4B1, AP4E1, AP5M1, APAF1,
APBA1, APBB2, APCDD1, APH1B, APIP, APLF, APLN, APOA5, APOBEC3B, APOBEC3C, APOBEC3D, APOBEC3G, APOBEC3H, APOBEC4, APOE, APOL6, APOOL, APPBP2, APPL1, APTX, AQP1, AQP11, ARAP2, ARB2A, AREL1,
ARFGAP1, ARG2, ARHGAP11A, ARHGAP12, ARHGAP18, ARHGAP22, ARHGAP4, ARHGAP42, ARHGAP5, ARHGEF18, ARHGEF26, ARHGEF26-AS1, ARHGEF28, ARHGEF3, ARHGEF38, ARHGEF6, ARID3A, ARID3B, ARID4A, ARID5B, ARIH2, ARL1, ARL14, ARL15, ARL16,
ARL3, ARL5A, ARL6, ARL6IP1, ARL6IP4, ARL6IP6, ARL8A, ARL9, ARMC1, ARMC2, ARMCX1, ARMH4, ARPC3, ARSD, ARSK, ARSL, ASAH2B, ASB3, ASB8, ASCC1, ASF1A, ASH1L, ASH2L, ASL, ASMTL,
ASNS, ASNSD1, ASRGL1, ASTE1, ASXL2, ASXL3, ATAD1, ATAD2B, ATAD3A, ATAD3B, ATF2, ATF6B, ATF7IP, ATG10, ATG12, ATG14, ATG16L1, ATG16L2, ATG3, ATG4B, ATG5, ATL2, ATM, ATMIN, ATOH7,
ATOSA, ATP10D, ATP11B, ATP13A2, ATP1A1-AS1, ATP1A2, ATP1B1, ATP2A1, ATP2B4, ATP5IF1, ATP5MC2, ATP5PD, ATP5PF, ATP6AP2, ATP6V0A2, ATP6V0C, ATP6V0E1, ATP6V1C2, ATP7B, ATP8B2, ATP8B3, ATP9A, ATP9B, ATR, ATRX,
ATXN10, ATXN2, ATXN3, ATXN7L2, AUP1, AVEN, AVIL, AXDND1, B3GALNT1, B3GALNT2, B3GALT2, B3GNT1, BABAM2, BAG1, BAHD1, BAIAP2L1, BAIAP2L2, BAIAP3, BANF1, BANP, BARD1, BARX2, BAZ1B, BBOF1, BBS12,
BBS4, BBS5, BBS9, BCAM, BCAR3, BCAS2, BCAS3, BCCIP, BCKDHB, BCKDK, BCL10, BCL2, BCL2L11, BCL2L15, BCLAF1, BCO1, BCS1L, BDH2, BDNF-AS, BDP1, BEND5, BEND6, BET1, BEX2, BFAR,
BHLHE22, BICC1, BICD1, BICD2, BICDL1, BICRAL, BIN3, BIRC5, BIVM, BLM, BLOC1S2, BLOC1S5, BLOC1S5-TXNDC5, BLTP3A, BLTP3B, BLVRA, BLVRB, BLZF1, BMAL2, BMI1, BMP3, BMP6, BMP8A, BMPR1A, BMS1,
BMS1P4, BNIP1, BNIP3L, BOC, BOLA3, BOLA3-DT, BOP1, BORA, BPNT1, BRAP, BRCA1, BRCA2, BRD3OS, BRD4, BRD8, BRD9, BRF1, BRF2, BRIP1, BRIX1, BRK1, BRMS1, BRMS1L, BROX, BRPF3,
BRWD1-AS1, BRWD3, BSN, BSN-DT, BSPRY, BST1, BST2, BTAF1, BTBD10, BTBD2, BTBD7, BTBD8, BTBD9, BTC, BTD, BTF3, BTF3L4, BTN2A1, BTN2A2, BTN2A3P, BTN3A2, BTNL8, BTRC, BUB1B, BUD13,
BUD23, BUD31, C10orf67, C10orf88, C11orf21, C11orf65, C11orf68, C11orf71, C12orf43, C12orf75, C14orf119, C16orf46, C16orf95, C17orf100, C19orf44, C19orf48P, C1D, C1GALT1, C1orf115, C1orf21, C1orf210, C1orf50, C1orf53, C1orf56, C1QBP,
C1QC, C1S, C21orf91, C22orf23, C2CD3, C2orf15, C2orf42, C2orf69, C3, C3orf36, C3orf80, C4orf36, C4orf46, C5orf15, C5orf22, C5orf24, C5orf34, C5orf63, C6orf52, C6orf62, C7orf25, C8orf33, C8orf76, C9orf40, C9orf50,
CA11, CA13, CA5B, CAB39, CAB39L, CABYR, CACFD1, CACHD1, CACNA2D1, CACNB1, CACTIN, CACTIN-AS1, CACYBP, CADPS2, CAGE1, CAHM, CALCOCO2, CALR3, CALU, CAMK1D, CAMK2D, CAMKMT, CAMLG, CAMSAP2, CAND2,
CAP2, CAPG, CAPN13, CAPRIN2, CAPS2, CARD16, CARD19, CARF, CARMIL1, CARMIL2, CARNMT1, CARS1, CASC15, CASK, CASP8AP2, CASTOR1, CASTOR3P, CAT, CATSPERG, CBFB, CBR3, CBR4, CBX2, CBX3P2, CBY1,
CC2D1B, CCDC102A, CCDC121, CCDC136, CCDC138, CCDC150, CCDC157, CCDC169, CCDC169-SOHLH2, CCDC170, CCDC171, CCDC175, CCDC180, CCDC186, CCDC191, CCDC25, CCDC28A, CCDC42, CCDC43, CCDC59, CCDC6, CCDC62, CCDC66, CCDC7, CCDC83,
CCDC85A, CCDC85B, CCDC88A, CCDC89, CCDC93, CCL15, CCM2, CCN1, CCNA2, CCNB1IP1, CCNB2, CCND1, CCNE1, CCNE2, CCNF, CCNI2, CCNYL1, CCR1, CCT2, CCT3, CCT5, CCT6A, CCT6A2P, CCT6B, CD109,
CD24, CD274, CD300LF, CD320, CD3G, CD59, CD69, CD79B, CD8A, CD93, CD99L2, CD99P1, CDC23, CDC26, CDC27, CDC37, CDC37L1, CDC7, CDC73, CDCA7, CDH15, CDH23, CDH24, CDHR1, CDHR5,
CDIN1, CDK1, CDK11A, CDK11B, CDK16, CDK17, CDK19, CDK5, CDK5RAP1, CDK5RAP2, CDK8, CDKAL1, CDKL1, CDKL2, CDKL5, CDKN2B, CDNF, CDV3, CDYL2, CEACAM7, CEBPE, CEBPZ, CELSR3, CENPBD1P, CENPC,
CENPE, CENPF, CENPH, CENPK, CENPL, CENPN, CENPQ, CENPS, CENPS-CORT, CEP126, CEP131, CEP135, CEP162, CEP170, CEP170B, CEP19, CEP192, CEP20, CEP250, CEP41, CEP44, CEP55, CEP57, CEP57L1, CEP63,
CEP72, CEP83, CEP95, CERCAM, CERS4, CERS5, CERS6, CETN3, CETN4P, CFAP119, CFAP206, CFAP210, CFAP263, CFAP276, CFAP298, CFAP36, CFAP410, CFAP418, CFAP43, CFAP45, CFAP52, CFAP53, CFAP57, CFAP58, CFAP61,
CFAP69, CFAP70, CFAP97, CFD, CFDP1, CFL1P1, CGGBP1, CGNL1, CHAC2, CHAMP1, CHCHD2, CHCHD6, CHCHD7, CHD6, CHEK1, CHERP, CHFR, CHI3L1, CHIC1, CHIC2, CHKA, CHL1, CHLSN, CHM, CHMP1A,
CHMP1B, CHMP2B, CHMP5, CHN1, CHN2, CHPF, CHRD, CHRNA5, CHST14, CHST6, CHTF18, CHUK, CHURC1, CHURC1-FNTB, CIAO3, CIMAP3, CIMIP6, CINP, CIP2A, CIRSR, CISD2, CIT, CITED1, CITED2, CITED4,
CKAP2L, CKAP4, CKAP5, CLASP2, CLCN2, CLCN3, CLCN5, CLDN11, CLDN12, CLEC11A, CLGN, CLIC4, CLINT1, CLIP1, CLIP2, CLIP3, CLIP4, CLK1, CLMP, CLN6, CLOCK, CLPX, CLSTN1, CLU, CLUHP3,
CLYBL, CMAHP, CMBL, CMC1, CMC2, CMPK2, CMSS1, CMTM8, CMTR2, CNEP1R1, CNIH1, CNIH4, CNOT11, CNOT4, CNOT7, CNP, CNR1, CNTLN, CNTN4, CNTROB, COA1, COA4, COA5, COBL, COG4,
COG8, COL13A1, COL24A1, COL25A1, COL27A1, COL6A1, COLEC12, COLGALT1, COMMD1, COMMD10, COMMD2, COMMD4, COMMD5, COMMD8, COMT, COMTD1, COP1, COPA, COPB2, COPE, COPG2, COPS3, COPS5, COPS8, COPS9,
COPZ1, COQ10A, COQ10B, COQ3, COQ5, COQ7, COQ9, CORO1A, CORO2B, COX10, COX11, COX15, COX6C, COX7A2L, COX8A, COXFA4, CPD, CPEB2, CPEB3, CPEB4, CPLANE1, CPLANE2, CPPED1, CPSF4L, CPSF7,
CPT1C, CPVL, CRAMP1, CRBN, CREB3L4, CREM, CRIP3, CRIPT, CRLF1, CRNDE, CRTC1, CRYAB, CRYZ, CSE1L, CSF2RB, CSK, CSKMT, CSNK1G1, CSNK2A1, CSTF2, CSTF2T, CSTPP1, CTC1, CTDSPL2, CTH,
CTNNAL1, CTNS, CTPS2, CTR9, CTSO, CUEDC1, CUTC, CWC15, CWC22, CWF19L1, CWF19L2, CXADR, CXCL1, CXCL16, CXCL17, CXCL3, CXCR4, CYB5B, CYB5R1, CYBC1, CYBRD1, CYCS, CYFIP1, CYGB, CYP39A1,
CYP3A5, CYP4F12, CYP4F3, CYP4V2, CYP51A1, CYP7B1, CYRIB, CYTH2, CZIB, DACT1, DAD1, DALRD3, DANCR, DARS1, DARS2, DBF4, DBF4B, DBIL5P, DBN1, DBR1, DBT, DCAF1, DCAF13, DCAF15, DCAF17,
DCAF4, DCAF6, DCAKD, DCBLD2, DCDC1, DCLK1, DCLK2, DCLRE1B, DCPH1, DCTN5, DCTN6, DCTPP1, DCUN1D4, DCUN1D5, DDB2, DDC, DDHD2, DDO, DDR2, DDX10, DDX11, DDX11L2, DDX12P, DDX17, DDX18,
DDX19A, DDX27, DDX28, DDX42, DDX46, DDX49, DDX50, DDX52, DDX54, DDX59, DDX60, DDX60L, DEMA1, DENND11, DENND2C, DENND4A, DENND5A, DEPDC1, DEPDC1B, DEPTOR, DERA, DERL2, DESI1, DEXI, DGCR2,
DGCR6, DGKD, DHFR, DHODH, DHRS7, DHRS7B, DHTKD1, DHX29, DHX30, DHX34, DHX35, DHX36, DHX38, DHX40, DHX57, DHX8, DIAPH1, DIAPH2, DICER1, DICER1-AS1, DIDO1, DIMT1, DIO3OS, DIPK1B, DIS3,
DIS3L, DIS3L2, DISP1, DKK1, DLAT, DLEU2, DLG1, DLGAP5, DLK2, DLL1, DLX1, DLX2, DMAC2L, DMBT1, DMC1, DMTN, DMWD, DNAAF10, DNAAF4-CCPG1, DNAAF8, DNAAF9, DNAH1, DNAH10, DNAH12, DNAH14,
DNAH6, DNAI3, DNAI7, DNAJA1, DNAJA2, DNAJB12, DNAJB14, DNAJB9, DNAJC10, DNAJC16, DNAJC18, DNAJC24, DNAJC27, DNAJC27-AS1, DNAJC28, DNAJC3, DNAJC30, DNAL4, DNASE1, DNM3, DNMT3B, DNPH1, DNTTIP1, DOCK1, DOCK7,
DOCK8, DOLK, DOP1A, DORIP1, DPCD, DPH1, DPH3, DPH5, DPM1, DPY19L2, DPY19L2P2, DPY19L3, DPY19L4, DPY30, DPYSL3, DRAM1, DRAM2, DRAP1, DRC9, DRG1, DRG2, DSEL, DSTYK, DTD2, DTNB,
DTNBP1, DTWD1, DTWD2, DTX3, DTX3L, DUS3L, DUS4L, DUSP12, DUSP14, DUSP18, DUSP2, DVL3, DXO, DYM, DYNC1I1, DYNC1LI1, DYNC2I1, DYNC2LI1, DYNLRB1, DYNLRB2, DYNLT1, DYNLT2, DYNLT2B, DYNLT3, DYRK1A,
DZANK1, E2F1, E2F5, E2F6, E2F7, EAF1, EAF2, EARS2, EBF4, EBP, EBPL, ECD, ECE2, ECI1, ECT2L, EDC3, EDEM3, EDN3, EDRF1, EEA1, EEF1A1, EEF1AKMT2, EEF1E1, EEF1E1-BLOC1S5, EEF1G,
EEF2KMT, EEFSEC, EFCAB12, EFCAB13, EFCAB14, EFCAB6, EFCAB7, EFHD1, EFNA5, EFR3B, EFS, EHD3, EHHADH, EID1, EID2, EIF1AD, EIF2AK1, EIF2AK2, EIF2B1, EIF2B3, EIF2B5, EIF2S1, EIF2S3, EIF3D, EIF3F,
EIF3G, EIF3H, EIF3L, EIF4A3, EIF4B, EIF4E3, EIF5A2, EIF5B, ELAPOR1, ELAPOR2, ELMO1, ELMOD2, ELOF1, ELOVL1, ELOVL3, ELP2, ELP4, EMB, EMC1, EMC2, EMC3, EMC4, EMC7, EME1, EMID1,
EMILIN1, EMILIN2, EML5, EMP2, EMSY, ENAH, ENDOV, ENGASE, ENHO, ENO4, ENOX1, ENPP1, ENPP2, ENPP4, ENPP5, ENTPD5, ENTPD7, ENY2, EOGT, EOLA1, EP400, EPB41L2, EPB41L4A, EPB41L5, EPC2,
EPG5, EPHA4, EPHB6, EPHX2, EPM2A, EPOP, EPS8, ERAL1, ERCC1, ERCC2, ERCC3, ERCC5, ERCC6, ERCC6L2, ERCC6L2-AS1, ERCC8, ERG, ERGIC2, ERGIC3, ERI1, ERI2, ERI3, ERICH1, ERICH6, ERLEC1,
ERLIN1, ERMARD, ERO1B, ERP44, ERRFI1, ESCO1, ESF1, ESR2, ESYT2, ETAA1, ETFDH, ETFRF1, ETV5, EVA1C, EVC2, EWSR1, EXD1, EXO1, EXO5, EXOC2, EXOC5, EXOC6B, EXOSC10, EXOSC3, EXOSC5,
EXOSC8, EXOSC9, EXTL2, EXTL3, EYA3, FAAH, FAAH2, FAAP100, FABP1, FABP5, FABP6, FADS2, FADS3, FAF1, FAF2, FAIM, FAM107B, FAM110C, FAM124A, FAM133B, FAM135A, FAM149A, FAM149B1, FAM151B, FAM156A,
FAM161A, FAM161B, FAM162A, FAM168A, FAM168B, FAM169A, FAM171A2, FAM174A, FAM201A, FAM20A, FAM216A, FAM218A, FAM220A, FAM221A, FAM222B, FAM227B, FAM229B, FAM24B, FAM24B-CUZD1, FAM3C, FAM47E-STBD1, FAM50B, FAM66B, FAM76A, FAM76B,
FAM81A, FAM86C1P, FAM86C2P, FAM86DP, FAM86FP, FAM86HP, FAM91A1, FANCD2, FANCF, FANCL, FAR1, FARP1, FARS2, FARSA, FASTKD2, FAT4, FAXC, FBF1, FBH1, FBP1, FBRSL1, FBXL12, FBXL17, FBXL18, FBXL19,
FBXL20, FBXO10, FBXO17, FBXO3, FBXO45, FBXO47, FBXO48, FBXO7, FBXW11, FBXW2, FBXW4, FBXW7, FBXW9, FCF1, FCHO2, FDPS, FECH, FEN1, FERMT3, FERRY3, FGD6, FGF1, FGF10, FGF14, FGF14-IT1,
FGF18, FGFBP3, FH, FHIP1A, FHIP1B, FHIP2B, FHIT, FHL2, FIBCD1, FIBIN, FIG4, FIGNL1, FIP1L1, FIRRM, FJX1, FKBP3, FKTN, FLCN, FLJ21408, FLJ30679, FLJ33534, FLJ37035, FLVCR2, FLYWCH1, FLYWCH2,
FMN1, FMO5, FMR1, FNBP1L, FNDC4, FNIP1, FOS, FOXH1, FOXJ2, FOXL1, FOXN3, FOXO1, FOXRED1, FPGT, FPGT-TNNI3K, FRA10AC1, FRAS1, FRMD3, FRMD4B, FRMD5, FRRS1, FRY, FRZB, FSAF1, FSIP1,
FTCDNL1, FTH1, FTO, FTSJ1, FUBP3, FUCA1, FUNDC2, FXYD5, FZD2, G3BP2, G6PD, GAA, GAB3, GABPA, GABPB2, GABRB2, GADD45G, GAL3ST4, GALNT10, GALNT11, GALNT3, GALNT7, GALNT8, GAMT, GANAB,
GAPVD1, GAR1, GAREM1, GARRE1, GART, GASK1A, GATAD1, GATB, GBE1, GBGT1, GBP1, GBP4, GCA, GCC1, GCC2, GCFC2, GCKR, GCOM1, GCSH, GDAP1, GEMIN6, GEMIN8, GEN1, GET1, GFER,
GFM1, GFM2, GFOD3P, GGA1, GGA2, GGACT, GGCX, GGH, GGT5, GHR, GID4, GIN1, GINM1, GINS2, GINS3, GINS4, GIPC1, GIPC2, GIT2, GJB1, GKAP1, GLB1, GLB1L2, GLE1, GLMN,
GLO1, GLRX3, GLT8D1, GLYR1, GMFG, GMIP, GMNC, GMPPA, GMPPB, GMPR, GNA14, GNA15, GNAI3, GNAL, GNAZ, GNB1, GNG10, GNG12, GNL2, GNMT, GNPAT, GNPDA1, GNPDA2, GNPTAB, GNRHR2,
GOLGA1, GOLGA2, GOLGA4, GOLGA5, GOLGA8B, GOLGB1, GON7, GOPC, GOT1, GP9, GPALPP1, GPAM, GPAT3, GPATCH11, GPATCH3, GPATCH8, GPC1, GPC5, GPHRA, GPKOW, GPN1, GPN3, GPR137, GPR137C, GPR155,
GPR157, GPR39, GPR63, GPR68, GPRASP1, GPRASP3, GPRC5A, GPRC5B, GPS1, GPS2, GPX2, GRAMD1C, GRB14, GRHL1, GRIPAP1, GRK3, GRK4, GRPEL2, GSAP, GSTA4, GSTCD, GSTM1, GSTO2, GSTT1, GTF2F2,
GTF2H2C, GTF2H2C_2, GTF2H3, GTF3C2, GTF3C5, GTF3C6, GTSE1, GTSE1-DT, GUCY1A1, GUF1, GUSB, GUSBP11, GUSBP5, GXYLT1, GYG1, GYG2, H1-10, H1-10-AS1, H1-3, H2AC11, H2AC15, H2AC17, H2AC25, H2AZ2, H2BC11,
H2BC15, H2BC17, H2BC18, H2BC26, H2BC3, H2BC6, H2BC9, H3C7, H4C11, HACD1, HACD3, HACD4, HACE1, HACL1, HADH, HAPLN1, HAR1B, HAS2-AS1, HAT1, HAUS2, HAUS3, HAUS4, HAUS5, HAVCR1, HAX1,
HBEGF, HBS1L, HCG11, HCG4, HCLS1, HDAC2, HDAC5, HDGFL2, HDGFL3, HDHD2, HDIP1, HDLBP, HDX, HEATR1, HEATR5A, HEATR5B, HEBP2, HECA, HECTD1, HECTD3, HECTD4, HELLS, HELQ, HERC1, HERC3,
HERC4, HERC5, HERC6, HES6, HEXA, HEXA-AS1, HEXD, HEY2, HFM1, HGF, HGS, HGSNAT, HHIPL1, HIBADH, HIKESHI, HIPK1, HJURP, HLA-H, HLF, HLTF, HMCN1, HMG20A, HMGA1, HMGCR, HMGXB4,
HMMR, HNF1B, HNF4A, HNF4G, HNRNPA0, HNRNPA1L2, HNRNPH1, HNRNPH3, HNRNPUL2, HNRNPUL2-BSCL2, HOMER1, HOMEZ, HOOK1, HOOK3, HPD, HPN, HPRT1, HPX, HROB, HS2ST1, HS3ST3A1, HS3ST3B1, HS6ST1, HSBP1, HSD17B2,
HSD17B4, HSD17B7, HSD17B7P2, HSDL2, HSF1, HSF2, HSP90AA1, HSPA12B, HSPA13, HSPA14, HSPA2, HSPA4L, HSPB6, HSPBAP1, HSPH1, HTATSF1, HYCC1, HYKK, IARS1, ICA1L, ICAM3, ICAM5, ICE1, ICE2, IDH3A,
IDH3B, IDNK, IDUA, IER3, IER3IP1, IFI27L2, IFI30, IFI44L, IFI6, IFIH1, IFIT5, IFITM1, IFNLR1, IFT140, IFT27, IFT38, IFT46, IFT52, IFT54, IFT57, IFT70A, IFT70B, IFT74, IFT88, IGF1R,
IGFLR1, IGSF3, IKZF3, IKZF5, IL10RA, IL11, IL12A, IL15, IL15RA, IL17D, IL18BP, IL3RA, IL4I1, IL6R, IL6ST, ILDR1, ILDR2, ILRUN, IMMP1L, IMMP2L, IMMT, IMP4, IMPA1, IMPACT, ING2,
ING3, ING5, INGX, INHBA, INO80, INPP4B, INPP5B, INPP5F, INPPL1, INTS1, INTS12, INTS14, INTS15, INTS4, INTS5, INTS6, INTS9, INTU, INVS, IP6K1, IP6K2, IPMK, IPO9, IQCB1, IQCH,
IRAG1-AS1, IRAK1BP1, IRAK2, IRAK3, IRAK4, IRF2BP2, IRGQ, IRS2, ISOC1, IST1, ISYNA1, ITFG2, ITGA2, ITGAL, ITGB3BP, ITGB8, ITIH5, ITPA, ITPR3, JAGN1, JAK1, JAK2, JAK3, JAM2, JAZF1,
JMJD1C, JMJD6, JMJD7, JMJD7-PLA2G4B, JPH2, JPT2, JPX, KANK1, KANSL2, KARS1, KAT6A, KAT7, KATNA1, KATNBL1, KBTBD2, KBTBD3, KBTBD4, KBTBD6, KBTBD7, KBTBD8, KCNAB2, KCNAB3, KCNC3, KCND1, KCNE1,
KCNE3, KCNG1, KCNG3, KCNH3, KCNJ10, KCNJ11, KCNJ12, KCNJ2, KCNJ5, KCNJ5-AS1, KCNJ8, KCNMB4, KCNT2, KCNV1, KCP, KCTD13, KCTD14, KCTD15, KCTD18, KCTD2, KCTD20, KCTD5, KCTD6, KCTD7, KCTD9,
KDELR1, KDF1, KDM1A, KDM1B, KDM2A, KDM4A, KDM4D, KDM7A, KDSR, KGD4, KHDC1, KHDRBS3, KHNYN, KIAA0319, KIAA0586, KIAA1143, KIAA1328, KIAA1549, KIAA1586, KIAA1671, KICS2, KIF12, KIF15, KIF16B, KIF18B,
KIF1B, KIF20A, KIF20B, KIF21A, KIF21B, KIF23, KIF26B, KIF27, KIF2C, KIF4A, KIF6, KIF7, KIFAP3, KIFBP, KIZ, KL, KLF11, KLF14, KLHDC2, KLHDC4, KLHDC7A, KLHL11, KLHL13, KLHL22, KLHL24,
KLHL27, KLHL28, KLHL32, KLHL34, KLHL35, KLHL5, KLLN, KMT2C, KMT2E, KMT5B, KMT5C, KPNA2, KPNA4, KPNA5, KPNA6, KRABD4, KRAS, KRIT1, KRR1, KRT8, KRTCAP3, KTI12, KTN1, KTN1-AS1, KYAT3,
L2HGDH, L3MBTL1, L3MBTL2, L3MBTL4, LAMA3, LAMC1, LAMC2, LAMP1, LAMTOR3, LAMTOR4, LAMTOR5, LANCL1, LARGE1, LARP1B, LATS1, LATS2, LBX2, LCA5, LCA5L, LCORL, LDAF1, LDAH, LEKR1, LENG1, LENG8,
LEPROT, LEPROTL1, LGALS4, LGALSL, LGR5, LHFPL2, LHFPL6, LHPP, LIAT1, LIG1, LIMCH1, LIMD2, LIME1, LIMK1, LIMS1, LIN52, LIN7C, LIN9, LINC00115, LINC00265, LINC00313, LINC00323, LINC00339, LINC00475, LINC00482,
LINC00574, LINC00612, LINC00652, LINC01465, LINC01550, LINC01555, LINC01558, LINC02693, LINC02716, LINC02872, LINC02897, LINC03042, LIPA, LIPH, LIPT1, LLPH, LMBRD1, LMBRD2, LMF2, LNP1, LNPK, LNX1, LNX2, LOC100126784, LOC100128398,
LOC100129361, LOC100130451, LOC100130691, LOC100130950, LOC100130992, LOC100131347, LOC100131655, LOC100132891, LOC100133091, LOC100134868, LOC100270804, LOC100272217, LOC100287015, LOC100287944, LOC100288069, LOC100288842, LOC100288974, LOC100289361, LOC100289561, LOC100294362, LOC100499484, LOC100505622, LOC100505666, LOC100505795, LOC100506023,
LOC100506083, LOC100506178, LOC100506844, LOC100507156, LOC100507250, LOC100507373, LOC100507462, LOC100507564, LOC100630923, LOC145783, LOC148696, LOC150776, LOC155060, LOC220729, LOC257396, LOC283922, LOC284837, LOC285074, LOC286059, LOC339529, LOC339803, LOC389247, LOC389765, LOC391322, LOC399815,
LOC400548, LOC439994, LOC440434, LOC440700, LOC441242, LOC642846, LOC643542, LOC644554, LOC644656, LOC644961, LOC645513, LOC646626, LOC646762, LOC647323, LOC652276, LOC728024, LOC728392, LOC728613, LOC728752, LOC729506, LOC730101, LOC730102, LOC81691, LONP1, LONRF1,
LONRF3, LOX, LPAR2, LPGAT1, LPXN, LRATD2, LRBA, LRCH3, LRFN2, LRG1, LRIF1, LRIG2, LRP12, LRP6, LRP8, LRPAP1, LRPPRC, LRRC2, LRRC34, LRRC41, LRRC42, LRRC47, LRRC49, LRRC57, LRRC58,
LRRC66, LRRC8B, LRRC8D, LRRC8E, LRRIQ3, LRRK2, LRRN2, LRRN4CL, LRRTM2, LSM14A, LSM14B, LSM5, LSR, LSS, LTA4H, LUZP6, LVRN, LY6S-AS1, LY9, LYPD6B, LYPLAL1, LYRM2, LYRM4, LYRM7, LYRM9,
LYSMD1, LYSMD2, LYSMD4, LZIC, M6PR, MAB21L3, MACF1, MACROH2A2, MAD2L1, MAD2L1BP, MAGEE1, MAGEF1, MAGEH1, MAGI1, MAGI2, MAGI3, MAGOH, MAIP1, MAK, MAK16, MALAT1, MALT1, MAML1, MAN1A2, MAN1C1,
MAN2A2, MAN2B2, MANBA, MANEA, MANSC1, MAOA, MAP1LC3B2, MAP1S, MAP2, MAP2K6, MAP2K7, MAP3K10, MAP3K13, MAP3K4, MAP3K7, MAP3K8, MAP3K9, MAP6, MAP6D1, MAP7, MAP9, MAPK14, MAPK1IP1L, MAPKAP1, MAPKAPK5,
MAPKAPK5-AS1, MAPRE2, MARCHF5, MARCHF7, MARCHF8, MARCKS, MARK1, MARK2, MARK4, MARS2, MARVELD2, MASTL, MATCAP2, MATN3, MATR3, MAU2, MBLAC2, MBTD1, MCC, MCCC1, MCCC2, MCEE, MCF2L-AS1, MCFD2, MCM10,
MCM3, MCM3AP, MCM3AP-AS1, MCM4, MCM5, MCM8, MCMDC2, MCOLN2, MCPH1, MCRIP1, MCTP1, MCUB, MDGA1, MDH1, MDH2, MDK, MDM2, MDP1, ME1, ME2, ME3, MECOM, MED10, MED13, MED13L,
MED19, MED23, MED24, MED28, MED29, MED30, MED31, MED4, MED6, MED7, MEG3, MEGF8, MEIS2, MEIS3P1, MELK, MELTF, MEOX2, MEP1A, MERTK, MEST, MET, METAP1D, METTL14, METTL16, METTL18,
METTL23, METTL24, METTL25, METTL27, METTL2A, METTL2B, METTL6, MEX3B, MEX3D, MFAP1, MFN1, MFNG, MFSD1, MFSD6L, MGC72080, MGMT, MGRN1, MGST1, MIB1, MIB2, MICU1, MICU2, MIER2, MIER3, MIF,
MIGA1, MIGA2, MINDY3, MINDY4, MINPP1, MIOS, MIPEP, MIPOL1, MIR1181, MIR1207, MIR1248, MIR125B1, MIR1284, MIR130B, MIR152, MIR1538, MIR155HG, MIR181A2HG, MIR191, MIR195, MIR199B, MIR203A, MIR203B, MIR212, MIR23B,
MIR27B, MIR301B, MIR3127, MIR3150A, MIR3150B, MIR3153, MIR3154, MIR3184, MIR320C1, MIR365A, MIR3665, MIR3677, MIR3917, MIR3921, MIR3936HG, MIR423, MIR4258, MIR4434, MIR4437, MIR4449, MIR4482, MIR4486, MIR449C, MIR4521, MIR4523,
MIR4651, MIR4665, MIR4691, MIR4707, MIR4733, MIR4741, MIR4774, MIR4777, MIR4785, MIR4792, MIR497, MIR564, MIR574, MIR596, MIR611, MIR641, MIR648, MIR760, MIR92B, MISO1, MITD1, MKI67, MKKS, MKRN2, MKS1,
MLF1, MLH3, MLST8, MLX, MMAA, MMD, MMGT1, MMP14, MMP15, MMP2, MMRN2, MMUT, MNMIP1, MNS1, MOB1A, MOB4, MOCOS, MOCS2, MOCS3, MON1B, MORC4, MORN2, MOSMO, MOSPD1, MOXD1,
MPC1, MPHOSPH10, MPHOSPH6, MPHOSPH8, MPLKIP, MPP1, MPP3, MPV17, MPV17L2, MPZL2, MRAP2, MRAS, MRC2, MRE11, MREG, MRI1, MRNIP, MROH6, MRPL1, MRPL11, MRPL13, MRPL15, MRPL19, MRPL20, MRPL27
